Organism: Escherichia coli K-12
Source: Gene Ontology annotations
Aspect: molecular function
Evidence codes: IDA direct assay; IEA electronic annotation; IMP mutant phenotype

Genes annotated directly (1):
- rlmN (23S rRNA m(2)A2503 methyltransferase/tRNA m(2)A37 methyltransferase): enables, IDA PMID:22891362; IMP PMID:22891362; IEA

GO term: tRNA (adenine(37)-C2)-methyltransferase activity
Catalysis of the reaction: adenosine37 in tRNA + 2 reduced [2Fe-2S]-[ferredoxin] + 2 S-adenosyl-L-methionine = 2-methyladenosine37 in tRNA + 5'-deoxyadenosine + L-methionine + 2 oxidized [2Fe-2S]-[ferredoxin] + S-adenosyl-L-homocysteine.
Identifier: GO:0002935
Synonyms: tRNA (adenine(37)-C(2))-methyltransferase activity; tRNA (adenosine(37)-C2-)-methyltransferase activity
Parent terms: is a C-methyltransferase activity; is a tRNA (adenine) methyltransferase activity
